EHMT2
Homo sapiens, miEAA, NPInter mature

microRNAs (3):
hsa-miR-27b-3p hsa-miR-320b hsa-miR-615-3p
